Organism: Rattus norvegicus
Source: miEAA, GO Annotations indirect mature

microRNAs (9):
- rno-miR-26b-5p
- rno-miR-21-3p
- rno-miR-351-5p
- rno-miR-212-3p
- rno-miR-216a-5p
- rno-miR-21-5p
- rno-miR-144-3p
- rno-miR-26a-5p
- rno-miR-132-3p

microRNA set: ubiquitin-specific protease binding (GO:1990381)
